Organism: Xenopus tropicalis
Source: Gene Ontology annotations
Aspect: cellular component
Evidence codes: IBA biological aspect of ancestor; IEA electronic annotation; ISS sequence or structural similarity

Genes annotated directly (4):
- b3galt6 (Beta-1,3-galactosyltransferase 6): located in, IEA
- gosr1 (golgi SNAP receptor complex member 1): is active in, IBA
- hid1 (HID1 domain containing): is active in, IBA
- yipf6 (Yip1 domain family member 6): located in, ISS

GO term: Golgi medial cisterna
The middle Golgi cisterna (or cisternae).
Identifier: GO:0005797
Synonyms: Golgi apparatus medial cisterna
Parent terms: is a Golgi cisterna
